MP:0001984 abnormal olfaction
Mus musculus, Enrichr library MGI Mammalian Phenotype 2017

Set type: genes associated with a phenotype

Genes (16):
- Pebp1 (phosphatidylethanolamine binding protein 1)
- Or8a1 (olfactory receptor family 8 subfamily A member 1)
- Bbs2 (Bardet-Biedl syndrome 2)
- Nav2 (neuron navigator 2)
- Id2 (inhibitor of DNA binding 2)
- Mkks (McKusick-Kaufman syndrome)
- Gabrr1 (gamma-aminobutyric acid type A receptor subunit rho 1)
- Gnal (guanine nucleotide binding protein, alpha stimulating, olfactory type)
- B3gnt2 (UDP-GlcNAc:betaGal beta-1,3-N-acetylglucosaminyltransferase 2)
- Cnga2 (cyclic nucleotide gated channel alpha 2)
- Adcy3 (adenylate cyclase 3)
- Cd36 (CD36 molecule)
- Pink1 (PTEN induced putative kinase 1)
- Cntnap2 (contactin associated protein-like 2)
- Bbs4 (Bardet-Biedl syndrome 4)
- Rora (RAR-related orphan receptor alpha)
